MORICIZINE
Homo sapiens, DSigDB

Evidence: approved drug, PubChem bioassay activity

Targets (1):
- CYP3A4 (cytochrome P450 family 3 subfamily A member 4): Potency 5.0119 uM
